Organism: Mus musculus
Source: MSigDB 2026.2.Mm, Mammalian Phenotype Ontology

Members (32):
- Abca1 (ATP-binding cassette, sub-family A member 1)
- Adcyap1 (adenylate cyclase activating polypeptide 1)
- Afp (alpha fetoprotein)
- Akr1b7 (aldo-keto reductase family 1, member B7)
- Bmal1 (basic helix-loop-helix ARNT like 1)
- Cdk4 (cyclin dependent kinase 4)
- Clock (clock circadian regulator)
- Cnr1 (cannabinoid receptor 1)
- Crybb2 (crystallin, beta B2)
- Csf2 (colony stimulating factor 2 (granulocyte-macrophage))
- Ddr2 (discoidin domain receptor family, member 2)
- Edn2 (endothelin 2)
- Esr1 (estrogen receptor 1 (alpha))
- Fshb (follicle stimulating hormone beta)
- Fshr (follicle stimulating hormone receptor)
- Fzd4 (frizzled class receptor 4)
- Gnrhr (gonadotropin releasing hormone receptor)
- Inhba (inhibin beta-A)
- Irs2 (insulin receptor substrate 2)
- Kpna1 (karyopherin subunit alpha 1)
- Lhb (luteinizing hormone beta)
- Lhcgr (luteinizing hormone/choriogonadotropin receptor)
- Mark2 (MAP/microtubule affinity regulating kinase 2)
- Nr2c2 (nuclear receptor subfamily 2, group C, member 2)
- Nr2f2 (nuclear receptor subfamily 2, group F, member 2)
- Nr5a2 (nuclear receptor subfamily 5, group A, member 2)
- Pappa (pregnancy-associated plasma protein A)
- Por (cytochrome p450 oxidoreductase)
- Prlr (prolactin receptor)
- Rbms1 (RNA binding motif, single stranded interacting protein 1)
- Timp1 (tissue inhibitor of metalloproteinase 1)
- Tshr (thyroid stimulating hormone receptor)

Set: MP_DECREASED_CIRCULATING_PROGESTERONE_LEVEL
reduced blood concentration of the antiestrogenic steroid released by the corpus luteum that stimulates the uterus to prepare for pregnancy
Exact source: MP:0005185
